Organism: Mus musculus
Source: DIANA-TarBase v9 (part 1 of 2)

Targets supported by HITS-CLIP (2113):
0610030E20Rik, 1600012H06Rik, 1600014C10Rik, 1700066M21Rik, 1810030O07Rik, 2010315B03Rik, 2310057M21Rik, 2310061I04Rik, 2410002F23Rik, 2610021A01Rik, 4833420G17Rik, 5730409E04Rik, 6430571L13Rik, 9930111J21Rik2, A630001G21Rik, Aak1, Aar2, Aass, Abat, Abca1, Abca2, Abca6, Abcb11, Abcb1a, Abcb7,
Abcc2, Abcc3, Abcg2, Abhd10, Abhd13, Abhd17b, Abhd17c, Abhd18, Abhd2, Abraxas2, Abtb2, Acadsb, Acap1, Acap2, Acat3, Acbd3, Acbd5, Acbd6, Acer3, Aco1, Acod1, Acox2, Acss3, Actr8, Acvr1b,
Acvr2a, Adam17, Adam8, Adamts6, Adck1, Add3, Adgre1, Adgrl4, Adh1, Adhfe1, Adk, Adm, Adnp, Ado, Adprm, Adsl, Aebp2, Aff1, Afg3l1, Afg3l2, Aftph, Aggf1, Ago1, Ago3, Agpat3,
Agt, Agxt2, Ahctf1, Ahi1, Ahr, Ahrr, Ahsg, AI597479, Akap1, Akap10, Akap13, Akap8, Akr1c6, Aldh1a1, Aldh3a2, Aldoc, Alg11, Ambp, Ambra1, Amdhd1, Ammecr1, Ammecr1l, Ampd2, Ankhd1, Ankib1,
Ankmy2, Ankrd10, Ankrd24, Ankrd27, Ankrd44, Ankrd49, Ankrd52, Anks1, Antxr2, Aox1, Ap4b1, Apaf1, Apbb3, Apeh, Apip, Apoa1, Apob, Appl1, Arap2, Arel1, Arfgef2, Arhgap11a, Arhgap15, Arhgap17, Arhgap30,
Arhgap32, Arhgap4, Arhgap45, Arhgdib, Arhgef1, Arhgef10, Arhgef6, Arid1a, Arid1b, Arid3b, Arid4a, Arid4b, Arid5b, Arih2, Ark2n, Arl11, Arl4c, Arl5a, Arl5b, Arl6ip6, Armc1, Arrb1, Arrb2, Arrdc3, Arsk,
Art2b, Asb13, Asb6, Ascc3, Asf1a, Asf1b, Ash1l, Aspg, Asph, Asxl1, Asxl2, Atad2b, Atad5, Atf6b, Atf7, Atf7ip, Atg2b, Atg3, Atm, Atosa, Atp10a, Atp11b, Atp11c, Atp2b4, Atp7a,
Atp8b4, Atr, Atrn, Atxn1, Atxn1l, Atxn7, Atxn7l1, Auh, Avl9, Axin2, B3gnt2, B4galt5, B4galt7, Babam2, Bach2, Bag4, Bahd1, Baz1a, Baz2a, Bbc3, Bbox1, Bbs10, BC005561, Bckdha, Bckdhb,
Bcl11a, Bcl11b, Bcl2, Bcl2l11, Bcl2l2, Bcl3, Bcl6, Bcl7a, Bcor, Bend4, Bfar, Bhlhe40, Bhlhe41, Bid, Blm, Bltp3b, Blzf1, Bmp2k, Bmyc, Bod1l, Borcs5, Bpnt2, Bptf, Braf, Brca1,
Brca2, Brcc3, Brd10, Brd7, Brd9, Brms1l, Brpf1, Brwd3, Bsdc1, Btaf1, Btbd17, Btbd7, Btbd8, Btg1, Btla, Bub1, Bub3, C1qc, C4b, C5ar1, C8a, C8b, Ca5b, Ca7, Cacul1,
Cad, Calcrl, Camk2n1, Camk4, Camkk2, Camsap3, Camta2, Capn15, Capn7, Casd1, Casp1, Casp6, Castor1, Castor2, Casz1, Cblb, Cbll1, Cbr4, Cbs, Ccdc137, Ccdc150, Ccdc167, Ccdc25, Ccdc71, Ccdc71l,
Ccl9, Ccn2, Ccnc, Ccnd2, Ccne2, Ccng2, Ccnj, Ccnk, Ccnt1, Ccnt2, Ccny, Ccp110, Ccpg1, Ccr7, Ccsap, Cd101, Cd200r1, Cd200r4, Cd274, Cd28, Cd2ap, Cd302, Cd3e, Cd3g, Cd40lg,
Cd5, Cd53, Cdc14a, Cdc14b, Cdc25a, Cdc37l1, Cdc42se2, Cdc7, Cdh23, Cdh5, Cdk12, Cdk13, Cdk14, Cdk19, Cdk6, Cdk8, Cdkl5, Cdyl2, Cebpa, Cebpb, Cebpz, Cecr2, Celf1, Celf2, Celsr1,
Cemip2, Cenpc1, Cenpf, Cenpl, Cenpt, Cep192, Cep20, Cep350, Cep72, Cep97, Cerk, Cert1, Cfap418, Cfap68, Cfap97, Cfp, Cgn, Champ1, Chchd7, Chd1, Chd2, Chd7, Chdh, Chm, Chmp1b2,
Chmp6, Chst14, Chuk, Cinp, Cip2a, Cish, Clcc1, Clcf1, Clcn2, Cldn2, Clec2i, Clic5, Clint1, Clk3, Clpb, Clpx, Cmtm7, Cmtr1, Cnep1r1, Cnnm3, Cnot11, Cnot3, Cnot4, Cnot6l, Cntrl,
Coa5, Cog3, Cog5, Cog6, Cog8, Col14a1, Commd10, Copg2, Cox10, Cp, Cpeb2, Cplane1, Cpm, Cpn2, Cpne1, Cps1, Cpsf2, Cpt2, Cptp, Cr1l, Creb1, Creb3l2, Creb5, Crebbp, Crebrf,
Crebzf, Crem, Crlf2, Crlf3, Crnkl1, Crot, Crp, Crtc1, Cry1, Crybg1, Csf2rb, Cstf1, Cstf2, Ctbs, Ctdspl2, Ctla4, Ctsc, Cttnbp2nl, Cul5, Cux1, Cxadr, Cxcr4, Cyld, Cyp2a12, Cyp2c29,
Cyp2e1, Cyp3a13, Cyp7a1, Cyp7b1, Cyria, Cyth1, Cytip, D5Ertd579e, Dars2, Dbp, Dbr1, Dbt, Dcaf1, Dcaf10, Dcaf12, Dcaf13, Dcbld2, Dchs1, Dclre1b, Dcp1a, Dcp2, Ddi2, Ddx11, Ddx3y, Dennd1b,
Dennd2d, Dennd4a, Dennd4c, Dennd5b, Dennd6a, Desi2, Dffb, Dgat1, Dgkq, Dhdh, Dhrs3, Dhx36, Diaph1, Diaph2, Dido1, Dio1, Dip2a, Dip2b, Dipk2a, Dis3, Dis3l, Dmxl1, Dnaja3, Dnajb14, Dnajb4,
Dnajc12, Dnajc25, Dnajc3, Dnase1l1, Dnmbp, Dnmt3a, Dock10, Dock8, Dolpp1, Dop1a, Dot1l, Dpep2, Dph7, Dpm3, Dpp4, Dpy19l1, Dpy19l4, Dpyd, Dsc2, Dsel, Dsp, Dstyk, Dtl, Dtwd1, Dtx3l,
Dus4l, Dusp1, Dusp11, Dusp16, Dusp19, Dusp2, Dusp22, Dusp4, Dusp7, Dym, Dyrk1a, Dyrk2, E2f3, Ebag9, Edem1, Edem2, Edem3, Edn1, Edrf1, Eea1, Eed, Efcab12, Efl1, Egfr, Egln3,
Egr3, Ehmt1, Eif2ak3, Eif2ak4, Eif2b4, Eif4e3, Elavl1, Elf1, Elf2, Elk4, Ell2, Elmo3, Elovl2, Emc1, Emilin2, Eml3, Emsy, Enoph1, Enox2, Ep300, Ep400, Epc1, Epc2, Epha2, Epm2a,
Erap1, Erbb4, Ercc6l, Eri1, Ero1a, Esrp2, Etaa1, Etfdh, Etnppl, Ets1, Etv3, Etv6, Evi2, Exoc2, Exoc6, Exosc1, Ext1, Ezh1, F12, F2, F5, Faah, Fah, Fam117b, Fam135a,
Fam168a, Fam193a, Fam20c, Fam222b, Fam72a, Fam76b, Fam78a, Fam8a1, Fam98a, Fanci, Farp2, Farsa, Fas, Fasl, Fastkd2, Fastkd3, Fbxl14, Fbxl20, Fbxl3, Fbxl5, Fbxo3, Fbxo30, Fbxo32, Fbxo33, Fbxo45,
Fbxo7, Fbxo8, Fbxo9, Fbxw7, Fcho2, Fech, Fem1c, Fermt3, Fga, Fgd3, Fgf1, Fgf2, Fgfr1op2, Fgfrl1, Fgl2, Fhip2a, Fhip2b, Fignl1, Fkbp15, Fli1, Flt3l, Flt4, Flvcr1, Fmn1, Fmnl1,
Fnbp4, Fndc3a, Fnip1, Fnip2, Fos, Foxc1, Foxj3, Foxo1, Foxo3, Foxp1, Frs2, Ftcd, Fuca2, Fuom, Furin, Fxyd1, Fzd5, Fzd7, Fzd8, G2e3, G6pc1, Gabpa, Gabpb1, Gabpb2, Gadd45a,
Galc, Galnt6, Galnt7, Galnt9, Gan, Garre1, Gas2l3, Gas6, Gata1, Gata3, Gatad2b, Gatm, Gbp7, Gbp8, Gc, Gcat, Gcc2, Gcfc2, Gclc, Gclm, Gcn1, Gemin5, Gfi1, Gfm2, Ggcx,
Gid4, Gigyf1, Gimap1, Gimap3, Gimap8, Ginm1, Gjb2, Gk, Glcci1, Glod4, Glrx, Gm20503, Gm35315, Gm45871, Gm49368, Gna13, Gne, Gnmt, Golga3, Golga4, Golgb1, Golim4, Gopc, Gosr1, Gpalpp1,
Gpam, Gpatch2, Gpatch8, Gpcpd1, Gpd1, Gpd2, Gpkow, Gpld1, Gpm6b, Gpr146, Gpr174, Gpr18, Gpr183, Gpr39, Gpr84, Gprin3, Gpt, Gramd1b, Gramd2b, Grk5, Gse1, Gskip, Gss, Gstcd, Gstt1,
Gtf2a2, Gtf2h4, Gtf3c4, Gtpbp2, Gtpbp4, Gucy1a1, Gucy1b1, Gxylt1, Gys2, Gzf1, H2-Ab1, H2-Q7, H2ac20, H2bc11, H2bc14, H2bc3, H2bc9, Hamp2, Hao1, Hapstr1, Haus6, Hc, Hcfc2, Hdac4, Hdac8,
Hdhd2, Heatr1, Heatr5a, Heatr5b, Hectd2, Heg1, Helb, Helz, Helz2, Hemgn, Herc3, Herc4, Herc6, Herpud2, Hexim1, Hgd, Hgs, Hgsnat, Hhex, Hipk1, Hipk2, Hipk3, Hivep1, Hivep2, Hivep3,
Hjv, Hltf, Hmg20a, Hmgcs2, Hmgxb3, Hmgxb4, Hmmr, Hnrnpll, Homer1, Hook3, Hpd, Hpgd, Hpse, Hs3st3b1, Hspa1b, Htra2, Htt, Hvcn1, Hycc1, Hycc2, Iah1, Id2, Ier5, Iffo2, Ifih1,
Ifnar2, Ifngr2, Ift38, Ift57, Ift80, Igf1, Igf1r, Igf2bp3, Igfals, Igsf6, Ikzf1, Ikzf2, Ikzf3, Ikzf4, Il12rb2, Il17ra, Il2ra, Il7r, Impa1, Inafm2, Ing3, Ing4, Ing5, Inhba, Ino80,
Ino80d, Inpp4b, Inpp5a, Inpp5b, Inpp5d, Insig2, Ints1, Ints13, Ints2, Ints5, Ints6, Ints6l, Ints7, Ipcef1, Ipo11, Ipo8, Ippk, Iqgap2, Iqsec1, Irag2, Irak3, Irak4, Irf2bp2, Irf3, Irf4,
Irf6, Irs2, Itch, Itga4, Itgal, Itgb2, Itgb7, Itih2, Itih4, Itih5, Itk, Itm2a, Itpr1, Itpr2, Itprid2, Itpripl2, Itsn2, Ivd, Iws1, Iyd, Izumo1r, Jade1, Jag1, Jak2, Jmjd6,
Jmjd8, Jmy, Kansl1, Kansl1l, Kansl3, Kantr, Kat2b, Kat6a, Kat6b, Kbtbd11, Kbtbd2, Kbtbd6, Kcmf1, Kcnab2, Kcnk5, Kcnq5, Kctd9, Kdm4c, Kdm5a, Kdm6a, Kdm6b, Kdm7a, Kdr, Khdc4, Khdrbs3,
Kif16b, Kif18a, Kif21b, Kif3b, Klf10, Klf11, Klf2, Klhl15, Klhl24, Klhl28, Klhl6, Klhl8, Kmt2a, Kmt2b, Kmt2c, Kmt2d, Kmt2e, Kmt5b, Kng1, Knl1, Kpna4, Krcc1, Krit1, Krt8, L3mbtl3,
Lair1, Las1l, Lats1, Lats2, Lbr, Lcorl, Lcp1, Lcp2, Ldlrap1, Lef1, Lemd3, Leng8, Leprotl1, Letmd1, Lfng, Lgals7, Lgr5, Lhfpl2, Lif, Lig3, Lin54, Lin9, Lipc, Lipg, Lmbr1l,
Lmo2, Lonp2, Lpar6, Lpcat1, Lpin1, Lpin2, Lpp, Lpxn, Lrba, Lrch3, Lrp10, Lrp4, Lrrc32, Lrrc47, Lrrc57, Lrrcc1, Lrrfip2, Lrwd1, Lsm8, Luzp1, Ly6g2, Ly75, Lypd6b, Lyst, Lzic,
Macir, Mad2l1, Maf, Mafk, Magt1, Maip1, Mal2, Malt1, Maml2, Maml3, Man1a2, Manba, Map2k7, Map3k1, Map3k11, Map3k12, Map3k5, Map4k2, Map4k3, Map9, Marchf2, Marf1, Mars1, Marveld2, Masp2,
Mast3, Mastl, Mat1a, Mau2, Mbd1, Mbd4, Mbd6, Mbnl3, Mbtd1, Mbtps2, Mccc1, Mcee, Mctp1, Mcu, Mdfic, Mdn1, Me2, Med1, Med12, Med13, Med13l, Med14, Med17, Med23, Med25,
Med29, Mef2d, Megf9, Melk, Met, Metap1, Mettl14, Mettl16, Mettl5, Mettl6, Mettl9, Mfhas1, Mfsd2a, Mfsd6, Mgat2, Mgat4a, Mgat5, Mgmt, Mgst1, Mia2, Mier3, Mif4gd, Miip, Mims2, Mindy1,
Mindy2, Mis12, Mis18a, Mis18bp1, Mitd1, Mitf, Mlh1, Mlh3, Mllt10, Mllt3, Mlxip, Mlxipl, Mmp12, Mms19, Mms22l, Mmut, Mob1b, Mob3a, Mob3b, Mon1a, Mon2, Morc3, Mosmo, Mospd3, Mpdu1,
Mpeg1, Mphosph10, Mpp1, Mrpl35, Mrps10, Ms4a6b, Ms4a6c, Ms4a6d, Ms4a7, Msantd4, Msantd7, Msl2, Mta3, Mtarc1, Mtarc2, Mtf2, Mtfmt, Mthfr, Mtmr1, Mtmr10, Mtmr12, Mtpap, Mtss1, Mtx2, Mul1,
Mup21, Mup3, Mutyh, Mxd1, Mxd4, Mxi1, Myb, Mylip, Mynn, Myo10, Myo19, Myo1d, Myo1e, Myo1f, Myo6, Mysm1, Mzt1, N4bp1, N4bp2l1, Naa16, Naa30, Nab1, Nacc2, Nadsyn1, Naf1,
Nanos1, Napg, Nars2, Nav2, Nbas, Nbeal1, Ncald, Ncapd3, Ncapg, Ncapg2, Nckap1l, Ncoa1, Ncoa2, Ncoa3, Ncoa6, Ndrg2, Nectin1, Nectin2, Nedd1, Nek4, Nek7, Nemf, Nfat5, Nfatc1, Nfia,
Nfil3, Nfxl1, Nfya, Nfyb, Ngly1, Nhlrc2, Nif3l1, Nipa2, Nipal3, Nkap, Nlrp6, Nme8, Nmral1, Noazfp, Noc3l, Noc4l, Noct, Nol10, Nop9, Nopchap1, Nosip, Notch4, Nox4, Npat, Npc1,
Nptx1, Npy, Nr1d1, Nr1h2, Nr2c2, Nr4a2, Nr4a3, Nr5a2, Nr6a1, Nrip1, Nsmaf, Nsun6, Nt5c2, Nudcd1, Nuf2, Nufip1, Numb, Nup155, Nup210, Nup214, Nup43, Nup50, Nup98, Nvl, Oga,
Oip5, Orai3, Orc3, Orc5, Osbpl11, Osbpl1a, Osgin2, Otc, Otud4, Otud5, Otud7b, Oxa1l, Oxnad1, Oxsm, Oxsr1, P2rx4, P2ry10, P2ry6, Pag1, Pah, Palmd, Pals1, Pals2, Pan3, Pank4,
Papolg, Paqr9, Parp14, Parpbp, Pask, Patz1, Paxbp1, Pbdc1, Pcbd1, Pcca, Pccb, Pcgf5, Pcgf6, Pck1, Pcmtd2, Pcnx1, Pcyt1a, Pdcd4, Pdcd7, Pdcl, Pde3b, Pde4b, Pde4d, Pde7a, Pde9a,
Pdik1l, Pdk4, Pdlim1, Pds5b, Pdss2, Pdzd8, Peak1, Pear1, Pecam1, Peds1, Peli1, Peli2, Per1, Perp, Pex12, Pfas, Pfkfb2, Pggt1b, Pgp, Phactr2, Phc3, Phf12, Phf19, Phf20l1, Phf6,
Phf8, Phka1, Phkg2, Phlpp2, Phospho2, Phrf1, Phtf2, Phykpl, Pi4k2b, Pias1, Piga, Pigb, Pigg, Pigm, Pign, Pigq, Pigr, Pigx, Pik3c2a, Pik3c3, Pik3ca, Pik3cg, Pik3r1, Pik3r5, Pikfyve,
Pip4k2a, Pip4p2, Pitpnc1, Pkp4, Pla2g6, Plagl2, Plau, Plbd1, Plcg2, Plcl1, Plcxd2, Pld4, Plek, Plekha2, Plekha6, Plekhf2, Plekhm1, Plekhm2, Plg, Plk3, Plpp3, Plxdc2, Plxna2, Plxnc1, Pmaip1,
Pmepa1, Pms2, Pnisr, Pnp, Poc1b, Podnl1, Pofut1, Pogz, Pole, Pole2, Pole4, Polg, Poll, Polq, Polr1e, Polr3a, Polr3k, Polrmt, Pom121, Pou2f1, Pou2f2, Ppara, Ppard, Ppfia1, Ppfia4,
Ppil4, Ppm1d, Ppp1r10, Ppp1r13b, Ppp1r15a, Ppp1r15b, Ppp1r7, Ppp2r5a, Ppp2r5e, Ppp3cc, Ppp4r3a, Ppp4r3b, Pprc1, Pptc7, Prdm1, Prdm11, Prdm2, Prdm4, Prickle3, Prim2, Prkaa1, Prkch, Prkcq, Prkd2, Prkdc,
Prkx, Prodh, Prox1, Proz, Prpf18, Prpf31, Prpf38a, Prpf39, Prpf4b, Prps1l3, Prps2, Prr11, Prr12, Prr14, Prrc1, Prrg4, Prrt2, Psmf1, Pspc1, Psrc1, Pstpip2, Ptar1, Ptch1, Ptdss1, Ptger2,
Ptges2, Ptk2b, Ptpn4, Ptprj, Pura, Purb, Pvr, Pwwp2a, Pxmp2, Pxmp4, Pycard, Pzp2, Qki, Qng1, Qser1, Rab22a, Rab27a, Rab3gap1, Rab3gap2, Rab43, Rab8a, Rab8b, Rabgef1, Rac2, Rad18,
Rad50, Rad51, Rai1, Ralbp1, Ralgapa2, Ranbp6, Ranbp9, Rap2a, Rap2b, Rapgef4, Rara, Rasa2, Rasa4, Rasgef1b, Rasgrp1, Rassf2, Raver1, Rbm12, Rbm12b2, Rbm14, Rbm15, Rbm19, Rbm26, Rbm27, Rbm33,
Rbm45, Rbm47, Rc3h1, Rcbtb1, Rcbtb2, Rchy1, Rcor1, Rcor3, Rdh14, Rel, Rell1, Resf1, Rest, Retsat, Rev1, Rfwd3, Rfx3, Rfx7, Rgs10, Rgs19, Rgs6, Rhno1, Rhobtb2, Ric1, Ric8b,
Rictor, Rif1, Rint1, Riok1, Ripk1, Ripk4, Ripor2, Rlf, Rmnd5a, Rnf103, Rnf111, Rnf115, Rnf123, Rnf13, Rnf138, Rnf139, Rnf144b, Rnf145, Rnf166, Rnf180, Rnf19a, Rnf24, Rnf31, Rnf40, Rnf44,
Rnf6, Rnf8, Rngtt, Rnmt, Rock1, Rock2, Rora, Rpgrip1l, Rpia, Rpp30, Rprd2, Rps6ka5, Rps6kb1, Rreb1, Rrm2b, Rrp15, Rsbn1, Rsbn1l, Rsf1, Rspry1, Rtf1, Rttn, Rundc3b, Runx1, Runx2,
Runx3, Ruvbl2, S1pr2, S1pr4, Saa4, Sack1h, Sacs, Safb2, Sall2, Samd9l, Samsn1, Samtor, Sardh, Sash1, Sash3, Satb1, Scaf4, Scamp2, Scly, Sdad1, Sec11a, Sec16a, Sec23ip, Sec24a, Sec24b,
Secisbp2l, Sel1l, Sele, Selenbp1, Selenoo, Selenop, Sell, Selp, Sema7a, Senp2, Senp7, Sephs1, Sephs2, Septin2, Serpinb6b, Serpinb9, Serpind1, Sesn1, Sesn3, Setbp1, Setd1a, Setd1b, Setdb1, Setx, Sfmbt1,
Sfmbt2, Sfxn5, Sgk3, Sgms1, Sgpp1, Sh2d1a, Sh3bp1, Sh3bp2, Sh3bp5, Sh3d19, Shprh, Shroom3, Siah1b, Sigirr, Siglece, Sik1, Sik2, Sik3, Sipa1l1, Ska2, Skap1, Skida1, Skil, Skp2, Sla,
Slc10a2, Slc10a5, Slc12a6, Slc15a5, Slc16a1, Slc16a3, Slc16a6, Slc17a3, Slc17a5, Slc25a10, Slc25a16, Slc25a20, Slc25a22, Slc25a25, Slc25a33, Slc25a48, Slc26a1, Slc2a2, Slc30a1, Slc30a4, Slc30a7, Slc31a1, Slc35a3, Slc35b3, Slc35b4,
Slc35g1, Slc37a4, Slc39a10, Slc39a14, Slc39a3, Slc39a4, Slc39a8, Slc3a1, Slc41a1, Slc41a2, Slc43a2, Slc46a1, Slc49a4, Slc4a1ap, Slc4a7, Slc5a3, Slc60a2b, Slc67a2, Slc71a2, Slc72a1, Slc7a8, Slco1a4, Slf2, Slfn2, Slfn3,
Sltm, Slu7, Smad5, Smad6, Smarcad1, Smarcd2, Smc5, Smco4, Smcr8, Smg1, Smg9, Smim13, Smpdl3a, Smug1, Smurf1, Smurf2, Smyd3, Smyd5, Snrnp48, Sntb1, Snx13, Snx14, Snx18, Snx20, Snx25,
Snx30, Soat1, Socs1, Socs2, Socs6, Sorl1, Sos1, Sos2, Sp100, Sp4, Spag5, Spata2, Spc24, Spen, Spg11, Sphk2, Spi1, Spidr, Spin4, Spn, Spopl, Sppl2a, Spred1, Spred2, Spry1,
Sqor, Srcap, Srek1, Srgap2, Srgn, Ssh2, St3gal4, St3gal6, St6gal1, St8sia1, St8sia4, St8sia6, Stab1, Stag1, Stam2, Stard10, Stard7, Stard9, Stat1, Stat4, Stat5a, Stat5b, Stc1, Steap3, Steep1,
Stil, Stim1, Stim2, Stimate, Stk10, Stk17b, Stk26, Stradb, Strn, Stx3, Stx6, Stxbp2, Stxbp3, Stxbp5, Suco, Supv3l1, Susd6, Suv39h2, Svil, Swap70, Swt1, Syce2, Syne3, Syngr1, Synj2bp,
Synrg, Tacc1, Taf12, Taf2, Taf4, Taf5, Taf5l, Taf7, Taf9, Tank, Taok3, Tapt1, Tarbp2, Tars3, Tasor, Tasor2, Tat, Tbc1d10b, Tbc1d12, Tbc1d2b, Tbc1d31, Tbc1d32, Tbc1d5, Tbcc, Tbl1xr1,
Tbrg4, Tcf7, Tcf7l2, Tek, Tent2, Tent4b, Tent5a, Tent5c, Tep1, Tet2, Tet3, Tex10, Tex15, Tex2, Tex30, Tfam, Tfb1m, Tfec, Tfip11, Tgds, Tgfbr1, Tgfbr3, Tgif2, Tgm2, Tgoln1,
Tgs1, Thap1, Thap12, Thap3, Thbd, Thoc1, Thoc2, Tia1, Tiam1, Ticrr, Tifab, Tiparp, Tiprl, Tle3, Tle4, Tlr13, Tlr2, Tlr4, Tlr7, Tlr8, Tmcc1, Tmco6, Tmem101, Tmem11, Tmem120a,
Tmem127, Tmem131, Tmem135, Tmem143, Tmem161b, Tmem167, Tmem168, Tmem170b, Tmem179b, Tmem248, Tmem39a, Tmem45a, Tmem64, Tmem71, Tmem87a, Tmf1, Tmt1a, Tmx3, Tnf, Tnfrsf10b, Tnfrsf4, Tnfrsf9, Tnfsf11, Tnfsf4, Tnfsf8,
Tnfsf9, Tnip2, Tnpo1, Tnrc6a, Tnrc6b, Tnrc6c, Togaram1, Tor4a, Tpk1, Tprkb, Traf3, Traf6, Tram2, Trappc10, Trappc12, Trappc13, Trappc14, Trappc2l, Treml2, Trib1, Trim14, Trim21, Trim23, Trim24, Trim25

microRNA: mmu-miR-33-5p
